Organism: Homo sapiens
Source: ChEA3 tissue library, brain
Content: genes co-expressed with the factor in samples of this tissue

Co-expressed genes (300):
RPL12P38, SNRPF, RPS21, RPL36, GATC, RANBP1, RP11-621K7.1, CTB-63M22.1, RPL38, RPS26, TMA7, RP11-36C20.1, NACA4P, ZNF90, RPS17, RPS28, RPL14, RPS2, ANP32B, RPL12, TYMS, AC006386.1, AC012005.1, FAM110A, RPL13,
LSM4, RPS13, RPL32, RP11-452G18.2, RPL11, RPL35, RPLP0P2, SNRPD1, EIF5AL1, RPL24, RP11-864N7.2, RPL35A, RPL22, HINT1, RPS23, RPL23A, PRICKLE4, ATP5MG, RPL17-C18orf32, RPS10, RPL10A, CIMIP2A, AC018738.2, LRRC75A, NDUFS6,
NACA, RPS6, BTF3, RPL27A, RP11-314A20.1, RPS8, FBL, RPL37A, RP11-290O12.1, RPS29, SNRPD3, RPL36AL, FAU, LOC102724594, RPL41, PIGL, AC010970.2, RPS20, RPS7, RPL27, GADD45GIP1, RPL17, AC016739.2, RPL37, POLR2L,
RPS16, RPL31, RPS12P5, RPL23, COX7C, ATP5F1E, NME2, SERF2, IGHVII-26-2, IGLV3-26, RP11-23A22.1, CTD-2351A8.1, IGKV1-32, IGHV3-54, RPL18AP17, CTD-2358C21.2, RP1-81D8.6, TRAPPC2P5, LL22NC03-24A12.8, GS1-466O4.2, CDY8P, IGKV3D-34, CDY2B, RP11-700E23.3, IGHV1-12,
IGKV1-22, CHEK2P3, IGKV3-25, RP11-417P24.1, RP11-428G5.4, GU182357.5, IGHVII-15-1, IGLV3-7, RP11-370P15.1, RP11-539E17.3, IGKV2-14, IGHVII-53-1, IGHVII-62-1, IGKV2-4, RP5-1193P9.2, IGHV3-50, IGKV3-31, IGKV1OR2-11, IGKV1OR2-9, RP11-575N15.1, BNIP3P2, RP11-744J10.2, IGHV1-14, IGLVI-68, RPS28P8,
ZYXP1, DASS-397D15.5, RP11-373F14.1, IGLV3-17, RP11-27G13.5, TSPY16P, RP4-655L22.5, IGHV3-65, ELOCP35, IGKV2D-10, RP11-434J24.3, RP11-651H2.1, TSPY21P, IGLJ4, RP5-1014O16.9, TSPY25P, RP11-373F14.2, RP1-43O17.2, RP11-395E19.5, AC003958.6, AC078974.2, CTD-3216D2.4, KRT18P53, RP11-429G17.2, RP11-56L13.6,
RP11-378N18.1, RP11-147B8.3, RP5-1004I9.2, AC092601.1, CH17-60O17.6, IGHD2OR15-2A, IGHD2OR15-2B, RP11-552E4.4, RP11-1437A8.2, RP11-109F19.1, RP1-300I2.3, IGLV3-30, ELOCP12, ELOCP6, GU182338.2, AC005042.1, AC006499.9, AC008622.1, AC010518.2, AC011380.1, AC012363.1, AC016734.1, AC022210.1, AC026449.1, AC055866.1,
AC063956.1, AC063956.2, AC069499.1, AC073130.2, AC098784.1, AC104581.1, AC105009.1, AL135842.1, AL138751.1, AL158839.1, AL162426.1, AL356135.1, AP001888.1, CH17-184J24.5, CR759815.1, CR847794.1, CT476828.15, CT476828.7, CT476828.8, GU182339.12, GU182339.6, GU182343.5, GU182347.12, GU182352.6, GU182354.3,
GU182354.5, GU182358.3, IGHD1-1, IGHD1-14, IGHD1-20, IGHD1-26, IGHD1-7, IGHD1OR15-1A, IGHD1OR15-1B, IGHD2-15, IGHD2-2, IGHD2-21, IGHD2-8, IGHD3-16, IGHD3-22, IGHD3-3, IGHD3-9, IGHD4-11, IGHD4-17, IGHD4-23, IGHD4-4, IGHD4OR15-4A, IGHD4OR15-4B, IGHD5-12, IGHD5-18,
IGHD5-24, IGHD5-5, IGHD5OR15-5A, IGHD5OR15-5B, IGHD6-13, IGHD6-19, IGHD6-25, IGHD6-6, IGHD7-27, IGHVIII-22-2, MICG, NMTRS-TGA3-1, RP1-66C13.2, RP11-145M9.2, RP11-157B13.10, RP11-324E6.8, RP11-467N20.8, RP4-655C5.7, RP6-166C19.18, RP6-166C19.23, TEX28P1, TEX28P2, TRBD1, TRDD1, TRDD2,
TRDD3, USP9YP24, VN1R105P, WI2-1043J20.1, XXBAC-BCX105G6.11, ZNF736P12Y, RBMY2UP, GU182353.5, GU182355.5, IGHJ1P, TAAR7P, GU182360.3, RP11-163I18.2, RP11-586K12.7, LL22NC03-84E4.13, ELOCP13, AL049872.1, AC018902.1, RP11-564H18.1, AC007322.5, REXO1L9P, RP11-726G23.6, IGKV2-36, RP5-1021I20.7, CH17-184J24.3,
CH17-184J24.4, CH17-220P3.1, CH17-220P3.2, CH17-220P3.3, RP11-453N3.7, SPRR2C, TSPY18P, TSPY19P, IGHVII-65-1, TRBJ2-1, MTND1P1, IGKV2D-36, IGHV3-75, RP11-468N14.3, ZNF736P4Y, RCC2P2, AC009121.1, RAB9AP1, RAB9AP3, LCE3B, RPL7AP13, RP11-443C10.3, KRTAP9-10P, RP11-790L1.3, IGHVII-67-1

Transcription factor: MXD3 (MAX dimerization protein 3)
